microRNA set: cytoskeleton (GO:0005856)
Species: Rattus norvegicus
Database: miEAA, GO Annotations indirect mature

microRNAs (26):
- rno-let-7a-5p
- rno-let-7b-5p
- rno-let-7c-5p
- rno-let-7d-3p
- rno-let-7i-5p
- rno-miR-124-3p
- rno-miR-128-3p
- rno-miR-129-5p
- rno-miR-133a-5p
- rno-miR-138-5p
- rno-miR-141-3p
- rno-miR-145-5p
- rno-miR-146a-5p
- rno-miR-181d-3p
- rno-miR-185-5p
- rno-miR-187-3p
- rno-miR-21-5p
- rno-miR-223-3p
- rno-miR-290
- rno-miR-320-3p
- rno-miR-34a-3p
- rno-miR-34a-5p
- rno-miR-378a-5p
- rno-miR-382-5p
- rno-miR-7a-5p
- rno-miR-92a-3p
